Fusariosis
Homo sapiens, Harmonizome dataset DISEASES Text-mining Gene-Disease Association Evidence Scores 2025

An opportunistic mycosis that involves localized or hematogenously disseminated fungal infection by Fusarium solani or Fusarium oxysporum. Skin lesions are seen in neutropenic patients, and indolent cellulitis or soft-tissue necrosis occur in immunocompromised patients at the site of trauma. (Human Disease Ontology, DOID_0050289)

Set type: disease
Association: gene-disease associations from automated text-mining of biomedical literature
Measurement: association by text-mining

Genes (70):
POLR2B, PIGW, CYP51A1, POLR2A, EEF2, CSF3, TEF, UGT3A2, CYP2C19, CD101, DHODH, CLEC7A, RMDN2, CYP3A4, CARD9, LIPJ, CSF2, GK5, LIPM, CLEC6A, PPIG, ZNF470, CYP2C9, GPR142, KCNH6,
NME5, ATP4A, ATP12A, RIMS1, UGT3A1, EEF1A1, PIGN, TAF11, CLEC4E, EEF1A2, EPC2, CD4, CBS, PTX3, IFNG, SIX6, CRP, CALM3, ALB, STAT1, BTK, CDR2, CSRP1, CD52, TLR2,
MATN3, EDF1, RTN4IP1, CYP2C8, IL17A, CALML4, CALML6, CALML3, CALML5, IL6, AFG1L, TAF12, RGSL1, CEBPZ, KLK11, TLR4, LINS1, TTBK2, CNOT4, VPS25
